Organism: Bos taurus
Source: Gene Ontology annotations
Aspect: biological process
Evidence codes: IEA electronic annotation

Genes annotated directly (2):
- KLHL18 (kelch like family member 18): involved in, IEA
- CUL3 (cullin 3): involved in, IEA

Further genes annotated to more specific terms (43):
- A0A3Q1M862
- ADAM17 (ADAM metallopeptidase domain 17)
- AIF1 (allograft inflammatory factor 1)
- ANAPC11 (anaphase promoting complex subunit 11)
- ANAPC5 (anaphase promoting complex subunit 5)
- ANAPC7 (anaphase promoting complex subunit 7)
- ANKRD17 (ankyrin repeat domain 17)
- BIRC5 (baculoviral IAP repeat containing 5)
- CCND1 (cyclin D1)
- CCND2 (cyclin D2)
- CCND3 (cyclin D3)
- CCNE2 (cyclin E2)
- CDC20 (cell division cycle 20)
- CDC23 (cell division cycle 23)
- CDC25A (cell division cycle 25A)
- CDC25C (cell division cycle 25C)
- CDK4 (cyclin dependent kinase 4)
- CNPY4 (canopy FGF signaling regulator 4)
- CPSF3 (cleavage and polyadenylation specific factor 3)
- DTL (denticleless E3 ubiquitin protein ligase homolog)
- EIF4G1 (eukaryotic translation initiation factor 4 gamma 1)
- FBXO5 (F-box protein 5)
- FGF10 (fibroblast growth factor 10)
- KMT2E (lysine methyltransferase 2E (inactive))
- LSM10 (LSM10, U7 small nuclear RNA associated)
- LSM11 (LSM11, U7 small nuclear RNA associated)
- MBLAC1 (metallo-beta-lactamase domain containing 1)
- MTBP (MDM2 binding protein)
- NSMCE2 (NSE2 (MMS21) homolog, SMC5-SMC6 complex SUMO ligase)
- PLK1 (polo like kinase 1)
- RAD51B (RAD51 paralog B)
- RAD51C (RAD51 paralog C)
- RB1 (RB transcriptional corepressor 1)
- RGCC (regulator of cell cycle)
- RPTOR (regulatory associated protein of MTOR complex 1)
- RRM1 (ribonucleotide reductase catalytic subunit M1)
- RRM2 (ribonucleotide reductase regulatory subunit M2)
- SASS6 (SAS-6 centriolar assembly protein)
- SKA1 (spindle and kinetochore associated complex subunit 1)
- SKA3 (spindle and kinetochore associated complex subunit 3)
- STIL (STIL centriolar assembly protein)
- STOX1 (storkhead box 1)
- VPS4B (vacuolar protein sorting 4 homolog B)

GO term: positive regulation of mitotic cell cycle phase transition
Any process that activates or increases the frequency, rate or extent of mitotic cell cycle phase transition.
Identifier: GO:1901992
Synonyms: up regulation of mitotic cell cycle phase transition; up-regulation of mitotic cell cycle phase transition; upregulation of mitotic cell cycle phase transition
Parent terms: is a positive regulation of mitotic cell cycle; is a positive regulation of cell cycle phase transition; is a regulation of mitotic cell cycle phase transition
Regulates: positively regulates mitotic cell cycle phase transition
Child terms with annotated genes: positive regulation of G2/M transition of mitotic cell cycle (11); positive regulation of exit from mitosis (1); positive regulation of mitotic metaphase/anaphase transition (12); positive regulation of G1/S transition of mitotic cell cycle (23)
